Gene set: CTCF_MCF-7_hg19_7
Species: Homo sapiens
Database: Harmonizome dataset ENCODE Transcription Factor Binding Site Profiles
Set type: transcription factor binding site profile
Association: gene-transcription factor binding site profile associations by binding of transcription factor near transcription start site of gene in cell line
Measurement: transcription factor DNA-binding by ChIP-seq

Genes (2165):
MRNIP, CNEP1R1, ASPHD1, BBIP1, ANKRD20A11P, DAZAP1, CCNJ, BOLA3, CHUK, CLU, DACT1, COPRS, DESI2, AFF1, DYNC1LI2, DDX31, CCDC40, BEND6, CALM1, CPSF1, ARL5C, APBA2, ACKR3, ANKRD9, COL27A1,
CPEB3, CDC34, CFLAR-AS1, DENND4B, ARHGEF26-AS1, AGA, BCL2L11, CNST, CXCL1, CCDC73, CACNA1G, CD38, DPP8, CXXC5, ADGRE2, CRYBB2P1, AIP, ALG10, ATP6V0D1, DOCK6, CCL27, CT45A1, CDH15, CYSTM1, CLDN7,
C9orf78, DHCR7, CELF1, ALOXE3, ARHGDIA, ABHD13, CCDC88A, CSTF3, COG1, ATAD3B, BCL2L13, CDKN2A, CEBPG, DLL3, APAF1, ADRM1, ASB3, TLE5, CDH3, CSDE1, COG3, C6orf62, COL9A2, AQR, DLX2,
ARMC1, CCNYL1, CNOT6L, EPCIP-AS1, ADAM15, CYB5A, DNM2, BIRC3, DENND2C, DET1, ARHGEF2, DUSP2, ARMCX1, ACTR8, ARRDC1-AS1, CDKL1, BPHL, ATP2B4, CKAP5, ARHGAP4, ACAP2, AFAP1, CEACAM3, AOX1, DVL1,
COG6, C5orf34, MYG1, CPS1, CYTH3, DCXR, IFT38, ANKRD20A2P, DNM1, CDC42BPG, AHSA2P, CRYM, CHD1L, ASTN2, BRD7, CCDC38, CADM1, DTWD2, FIMP1, DIPK2A, CCDC178, CDK3, APPL2, CHMP4C, LINC02870,
ADPRM, CXADR, ADAM12, DNAJC18, CD55, ASXL2, ACTR3C, DUSP9, AZIN1, ADORA2B, CEPT1, CXCL12, CDCA7L, ADPRS, CCDC85C, COL13A1, APOA5, CTHRC1, CAMLG, CHST14, CDKN2D, ACO1, CPNE8, COPS7B, BRCA1,
C19orf25, DAZL, DSG2, AS3MT, CREG2, COPS8, CUTC, ANKRD20A8P, CCDC93, CSNK1A1, AKAP10, BCKDHB, CEBPB, ADAP1, CCDC148, CEBPD, DENND1C, C9orf85, DHODH, EDEM3, CD160, AIDA, CENPN, ALDH9A1, DSN1,
CHRND, CKAP2L, DDX41, CATSPERG, ACTRT3, DIAPH2, PRXL2C, CLN8, BMP1, CCSER1, ACAP3, CYB561D1, CHEK2, CBX2, BRIX1, C11orf24, DEAF1, BACE2, ADGRA2, ACTR3, SLIRP-OT1, ABCC1, C5orf22, CDK9, CAPRIN2,
ARAF, CCNO, ACVR2B, RLIG1, CREBZF, ARK2N, CCDC175, AQP11, ARPC5, CTNNB1, CHD6, C1orf56, CLDN4, BAZ2A, DYRK2, COQ8A, COL8A2, BOD1L1, ADAM17, CNTN5, ANGPTL5, ANO6, BLOC1S5-TXNDC5, CNIH3, CEP135,
DPF2, CTAG1B, ACBD3, CRLF3, CNDP2, ANGEL1, SAMTOR, C1orf21, FAM241B, DNLZ, DECR2, CGN, ODAD3, DNAH10, C12orf75, AKAP8L, ALS2CL, BCAP31, C10orf90, BRWD1, CIB3, DFFB, CHST11, AFG3L1P, C11orf21,
CISH, CACNB3, ADRB2, ADK, ANKRD26P3, C14orf119, ALKBH1, COL21A1, ANG, C1orf50, CCL1, CCDC163, EDEM2, CALB2, COX6A1, COA5, DDHD1, ADAMTSL2, DDX21, DZIP1L, COX11, B3GALT5-AS1, DIS3L, ARF4, CEMIP,
ADAMTS3, DEFB132, ALYREF, DNTTIP1, AP4B1, ASIC1, BUB3, C15orf61, CASP6, C7orf57, ARID2, CDK10, ALOX12P2, ANKRD46, DLX4, CMTM3, ABCB7, CACNA2D1, DKK3, CHPF, CCDC24, ABHD14A, AHCY, AHCYL1, ADRA1D,
ARIH1, C8orf76, CNPPD1, CLSTN2, CWC27, COCH, BCRP2, CGB2, AVPI1, CDKL2, BBOF1, B3GAT2, VSIR, REX1BD, NOCT, ALMS1, APH1B, CDC37L1, APP, CMSS1, AAGAB, ANKRD2, CACNA1S, BCAP29, CCPG1,
COL26A1, CENPBD1P, CFAP73, AGPAT4-IT1, ATM, BPI, B3GNT9, DMAC2, ACP2, C2CD4D, CDC42EP3, DCAF17, CETN4P, CDKN1C, CFD, ATG7, ACTG1, ECSIT, CAPNS1, DMXL1, TMEM250, B3GALNT2, DKC1, BANP, CCDC80,
CCS, ANP32B, SPOUT1, CCDC7, C1RL-AS1, AHI1, ARL3, DDX60, AARD, CYP4F24P, C2CD5, DDB2, CYP1B1, DMTF1, AKR1C2, CREB3L4, AGT, CHRM1, DOCK4, CACNG7, DPH7, DOK2, DSCAM, CNTROB, CDKN2AIP,
CYTH4, DYNLL2, AGAP3, B3GAT3, AKTIP, DCAF7, ECI1, ABHD15, AVIL, DNMT3B, DCC, ANO1, AIMP2, ARHGEF12, CYP27B1, CENPB, DCUN1D2, COQ10B, BBS9, CHCT1, CERK, ARAP2, ADCY5, DUSP28, ATXN2L,
ARHGAP12, CNKSR1, BOLL, CDC14A, CLCN3, ACOT1, VPS35L, DNAJC24, DMRTA1, ARMH3, CHCHD1, CDRT15, BBS12, ASAH1, ANKLE2, COL4A3, CA1, DUT, ARSG, BECN1, ATL3, ATP9A, COG2, C18orf54, CT45A6,
ANK3, DNAJC25-GNG10, ARG2, CHAC1, HROB, DOK1, ATP6V0A1, CCDC3, CHP1, CSNK1G2, DGAT1, RTL10, BRINP3, ATP1B1, CAAP1, AFTPH, CNOT6, CAND1, CCN1, CDHR2, ABRACL, ADPRHL1, ALDOC, C15orf40, CR2,
BPNT1, C1orf220, ADPGK, CFAP68, DLEU2, ARMH1, DHFR, COL14A1, CRYAA, CFAP58, DHRS4L1, ACO2, DHRS13, DYRK1A, COMMD2, ALKBH5, DLX3, CDCA4, COX6C, CDKN2B-AS1, CCDC121, ACE, ASF1B, CNOT10, FAM241A,
ARMC5, COLEC12, CKLF-CMTM1, BBS10, COPZ2, C1QTNF8, ANKHD1, INAVA, GPAT3, BCL6B, ALLC, C2CD3, C12orf57, B3GNT5, CENPQ, ARHGAP27, CRTC3, CPNE3, CMPK2, ECHDC2, CADPS, ADGRA3, ACADL, CTCF, ANO5,
BCL2, CSNK2A2, C4orf36, CIB2, CEP104, APOA1, XTBD1, SNORC, DNAJB14, CAMK2D, DUS1L, AP2M1, CSK, DPP7, CD300LG, ARMC12, CST2, ATG12, CACNA1D, C21orf58, DENND3, ACAN, CDKN2C, CTCFL, ACYP2,
DNER, PCOTH, AKAP7, LINC01621, ATP6V0E2, CDK6, BACH2, CDC16, ARFGEF2, DSC1, CFAP69, MIR646HG, BACC1, ANKHD1-EIF4EBP3, CTSL, RAB5IF, ARHGEF39, BRF2, CLYBL, CXCL3, ATP6V0E1, ATP8A2, CEP85, PIERCE1, ACER3,
CSMD3, ARHGAP24, DUSP14, CRKL, AK3, CIART, CPZ, DLG4, ANKRD53, BICD1, CCNG1, CREBRF, DUS4L, AHR, CLPB, ANKRD20A3P, ARL4C, BPIFB4, FAAP100, ABCF2, ATG101, ARF6, CBLN2, CREB3L2, CD83,
C5orf15, CDH24, BPGM, CAMTA2, CEL, AP1G1, FYB2, CGB1, AGK, LINC02902, ADRA2B, CLEC1B, C10orf120, AMFR, CDH1, CRISPLD2, A1BG-AS1, ADSS2, CA14, ARSJ, TEDC1, AGO2, CSNK1G1, CCNL2, AGBL3,
ARHGEF16, DUSP10, CSH1, BAIAP2L1, ALDH8A1, CCT2, CCDC144CP, CHCHD6, BAP1, CXorf58, CCDC117, DEDD, ACYP1, CD2BP2, DAB2, DCTN3, DMC1, ADCK2, COIL, AHSG, CUL7, CERKL, CARTPT, ANTXRL, ARFGEF1,
ADCY1, AACS, BTRC, DLG5, CFAP45, ATP5ME, CACNB2, CDC42EP4, DMAC2L, AXIN1, DEPDC1B, CHSY1, CASP7, DMBT1, ANO9, DCAF13, ABR, BCAR3, CHST7, LINC02210, CCDC127, ASS1, CAD, CDH23, CARS2,
ASTL, CDC37, DCP1B, CEACAM7, GPRASP3, CHMP5, CNNM2, DPY19L4, ABTB2, CLN3, DDX55, ALG10B, DNAJC15, CLDN23, CARNMT1, DHRSX, ATXN7L1, ADGRG6, C11orf86, CCDC13, ANKRD18A, ATP2A3, ABT1, ARHGAP9, CMPK1,
COX15, CFAP90, DGKI, CRMA, ANKRD13B, DNAAF3, CHRNE, CCDC9B, DCLK2, CHCHD4, BLM, DPEP3, BUD13, D2HGDH, ABCA7, ALKBH4, AVPR1B, BDP1, ANAPC2, ABCA3, COX18, DCTN6, ABCC10, BOLA3-DT, DCTN1,
DNAJB9, AP5M1, ACVR1C, ADAMTSL4, CLP1, DOCK10, COQ2, PAK6-AS1, ACTR1A, BRPF1, DHX9, CADM2, KYAT1, AKR7A2P1, COMMD8, CSHL1, ASH1L, CORO1C, ASB13, ADISSP, ANP32A, ARL2BP, DPYSL3, DMRT2, ARF5,
CDK5, COBL, DNAJB12, ACBD6, AMDHD1, BKGD, DTD2, C12orf43, ADAMTS9-AS2, CCRL2, CAPN1, ARHGAP26, CRIM1, CC2D2B, DAD1, DNAAF2, CIMIP5, CYFIP1, COPZ1, ACAA1, AKAP8, CAPN13, C22orf23, DIRC3, AGRN,
ARHGAP42, ALG5, CXCL11, APLN, DDX20, CABCOCO1, ABHD11, ABHD8, CIAO1, TRIR, CXCR1, ARHGEF26, CELSR3, CHRAC1, COX19, BCLAF1, ACCS, ANAPC10, BCAT2, ANKS6, ANKRD17, CTPS2, ACSM1, CFAP61, CYSRT1,
AKAP5, BBS5, COG5, B3GLCT, CADPS2, ATF4, CAMKK2, ALDH1A2, MTNAP1, CNTNAP1, BRMS1L, ABCD2, ADSS1, DNAJA4, CTXN1, CSRP1, DAPK2, CYP26A1, CALR3, DOC2GP, BACE1, DCAF6, BAZ1A, DMAP1, CLEC11A,
COX14, C6orf141, CERS1, AMIGO3, CDK13, DCLRE1A, ARL2-SNX15, CDCA8, ASPM, CCDC66, DARS2, C6orf132, ABCB8, INTS15, DACH2, CHRNA7, BRWD1-AS1, DRC1, CD276, CCER1, DCTD, COL22A1, BTBD7, BCAS4, CDH12,
CNOT11, COMMD7, STUM, CTR9, ARID3A, DPYSL5, DNAJC1, CTU2, DDIT4, ANP32E, DENND1B, COXFA4L3, CUL4A, BICDL3P, DPF1, ACOT11, DRC12, C1GALT1, CDK14, CLSPN, DDX3X, CCN2, DENND6B, AGAP1, COPS5,
CBLL1, CCDC74B, DCLRE1C, CDKL4, DTL, AAAS, CELF3, CCSER2, DIRAS2, ARL15, DDX46, C11orf58, ANKRD36, ACADVL, C10orf95, NOPCHAP1, AURKAIP1, DGCR6, BTBD1, CDC42EP2, DUSP5, HAPSTR1, ACER2, CEP192, ARHGAP19,
CASKIN1, CTAG1A, DCTN2, C2CD4A, ABCA2, DNAAF5, BAG2, CHSY3, ADAMTSL5, DLX1, ATAD1, ARHGEF28, ADRB3, AMMECR1L, DCBLD1, CUL5, DNASE1, CYP2R1, ANKS1A, ACAT1, SMIM29, DRC2, API5, CNN3, ATP2A2,
DCLK1, ALX4, CDX1, CCR5, BMP2, C1orf52, CDK20, CD82, CFAP184, ODAD1, CCDC146, ANKIB1, CCDC63, C3orf49, ARPC1A, CDK5R1, ESS2, DCAF8, CHEK1, CDKN3, ARAP1, METTL26, B3GNT8, ABHD14A-ACY1, DNASE1L1,
CDC25B, ACBD7, C1S, CACNA2D2, AIFM2, CCNK, DAPK1, DPH1, CDC40, ADCY4, AFAP1L1, CKB, ASRGL1, ATE1, CLIC4, DEF6, DHDH, AP3S1, DNASE1L3, CSPP1, ZFTRAF1, AHSA1, CCNT1, ASB6, CHST9,
DBIL5P, ABCD4, B3GNT7, EDAR, BROX, DEFB1, CCDC74A, ANKS1B, CX3CR1, AMPD3, CTPS1, ATP13A1, DDHD2, DISP2, CPSF3, DTX2, BRAP, BTN2A1, RMC1, BORCS6, BORA, CMTM8, DNAJB2, CABLES2, COL23A1,
AAMDC, CCDC110, DDX42, DHX34, BMPR1A, CABYR, S1PR3, CETN3, BDNF-AS, BATF3, ADAMTSL3, C1RL, POPDC1-AS1, CENPW, C1QB, DAB1, ARPC5L, BASP1, ATP6V1G2, ALG1L1P, CFAP206, CCDC90B, CDC7, CA8, DDX6,
ASPG, ATP6V1F, COMMD10, CCDC92, ACKR1, CERT1, DONSON, CDK11B, APOO, CHMP4B, RIGI, DBNDD1, C7orf25, ATXN1, CARD19, MTRES1, CLCN2, CUX1, CD9, DNAJC21, CHN1, CDC42SE1, C1orf174, CCNA2, CHST3,
ANXA6, CST1, DAPK3, CPNE1, ATP13A2, ATP2C2, CPLX3, CNIH1, COX8C, ABCA1, BRAT1, CEP162, CEMP1, CCBE1, ATP5MC2, DECR1, CAMK1D, ARV1, CCDC69, ATG16L2, CUX2, CACHD1, DALRD3, CREB1, CGB7,
ABHD12, AOC2, BAIAP2, ANXA4, APOL1, ARHGEF40, DNPEP, CARINH, ACTL6A, BOLA2, CDC14B, CRYBA2, ARHGAP21, C18ORF21, DBF4, CD80, ATP5MG, CXorf66, ADAMTS9, APBB2, C2orf42, AUP1, ADIPOR1, E4F1, ACSL6,
CORIN, CLCF1, ACTL7B, CCR10, GNAO1-AS1, ATXN3, ARSK, CENPS, BIRC2, ARHGEF37, AQP7, C2CD2, ANKRD28, ACTB, CEACAM5, AK9, AANAT, ABHD6, BCL11A, GPAT4, DCAF5, DDIT3, ALDH3B1, A2ML1, C3orf80,
ARPP19, AP1G2, ARHGAP29, ATP6V0B, CA11, ADAMTS4, ATP6V1A, CREM, SPACDR, ASL, BDNF, C9orf43, BHLHE40, CENPS-CORT, DUSP26, ADSL, DTNBP1, B3GALNT1, ADAR, GON7, CDK2AP2, CNTN4, DNMT3A, ABCC4, GOLM2,
CST5, DHX35, ADAMTS12, SAXO5, BIVM, BMERB1, CHD5, CCDC85A, CCL16, DPP9, ADNP, ALDH5A1, ATP8B2, BCL2L2-PABPN1, DACT3, ATOX1, CFAP418, ADRA1B, CLTC, DPY19L1, CLUL1, CISD3, CEP83, ACHE, CREB3L1,
DGKE, ACAD10, CYP2D6, ASGR1, AXDND1, CCDC43, DOCK3, CD58, BAHD1, ABHD17B, DOCK9, SELENOH, DAAM1, CDC42EP1, CSRNP2, SOFU1, DNMBP, DUSP1, ACTR1B, CD99P1, COLCA1, ACOT7, COQ10A, ATG16L1, CDON,
CD47, ATOH8, CRY2, ADCY2, BARHL1, CBX3P2, ATL2, CCDC159, CCDC112, CRB2, ARL6IP1, ACOT13, ALK, CEACAM6, DCDC1, CNNM1, ARHGAP40, CHRD, CORO2A, ATP8B3, CALCB, GRK2, CCT6A3P, DGAT2, BMPR1B,
CDS1, ARSB, CDC20B, CCDC85B, C12orf71, ABHD3, CLDN1, ARFGAP2, CREB5, CASC2, CAB39L, DPY19L2P2, DUSP16, CCDC149, CFAP46, ADAMTS8, CAB39, STMP1, BTG2, RRM2, BATF2, CELF5, DROSHA, CCNT2, BTG1,
ABHD14B, AP2A2, ARC, CT62, DUSP13B, BNIP1, AR, CCDC71L, AMZ1, DNAJC25, ABCA15P, ABCB9, ANKRD50, CLN6, CAPN5, C3orf70, ANTXR2, BOLA2B, ACTL10, C19orf44, CMC2, CPED1, TMEM267, CIB1, COLGALT1,
DDX28, ACSF2, DSCAML1, DHX8, DHPS, B3GALT6, CSRNP1, C16orf95, DSEL, CD8A, ACTN1, CAMSAP3, CCDC88C, COL19A1, ASB8, ARTN, CASR, ALDH1B1, CAPS2, ATF7IP, CITED4, CTSA, DPAGT1, ECHDC1, C1QTNF1,
C3orf52, CTBP2, ZFTA, CTDNEP1, ADIPOR2, B2M, CDK2AP1, C17orf75, C22orf31, C8orf33, CACNA1C, AADAT, TRAPPC14, CPLX2, ASMTL-AS1, C1orf122, CFAP157, ASAP3, DRAM2, DOP1A, CLUH, DIABLO, ANAPC4, CHDH, DHRS11,
AIPL1, DHRS4-AS1, CLTA, DNAJC9-AS1, CNOT2, ALG6, CEBPA, CUTA, ANKRD49, CCNJL, CASKIN2, ABCD1, POU2AF3, ADAMTS7, ARFIP1, CIMIP2C, DUSP7, CCDC77, ADIRF, CAV1, CYP2U1, IL40, DSC2, PJVK, COL1A1,
ANKRD13D, DCLRE1B, ADGRB3, ABI1, BCS1L, CEP70, CBX4, AAK1, CFAP47, ANKH, COBLL1, ALG3, CSNK1G3, DNAJC22, C14orf132, BCL7B, ATP5PF, CDS2, CBL, ACSS2, AJAP1, CHRNA5, ANXA11, BMPER, DLL4,
CTDSPL2, MIX23, CYP20A1, CFAP52, AP4E1, EMSY, ASB12, ANKRD18B, ANGPTL4, COG8, ARHGAP11B, BMI1, CHST15, ATMIN, DDX10, ANKRD39, DLK2, C1GALT1C1, DMPK, ADRA2A, DIP2A, APOL4, AP1AR, ZNF22-AS1, CPNE5,
CAPZA2, ATF1, ARMC6, CALM2, AIRIM, BARX2, ANKRD10, CAPZA1, DDX23, TMEM132E-DT, ADAT2, CDK17, DUSP18, CDK8, ARCN1, APOD, CES3, ARL6IP6, ACY1, ODR4, ACAD11, C16orf86, AKIP1, DUSP8, CA2,
CD1B, DNAAF9, BLID, ANKRD34C, ASAP2, CCDC102A, BICDL1, CKLF, TSPOAP1, DOCK8-AS1, CSF3, ANXA5, CRIPT, DBR1, ADORA1, ARHGEF17, CEP57, CBX3, CLDN3, CXXC1, CCNP, TRMO, CDK5RAP3, CEACAM1, AVPR1A,
BRPF3, ARMC2, ARHGAP5-AS1, AASS, DUSP11, BCL2L12, CDRT15P1, CCDC171, ANKRD13C, CXCL2, CDRT7, CNOT7, PGCKA1, DEGS1, BCAM, DRD1, ARMCX6, AGBL1, ANKRD6, CDH2, AMER3, BRI3BP, DHX57, C8G, DRG2,
CTSD, CFAP276, AGBL5, CENPL, CCNE2, CABP1, DTX4, MTRFR, SPRING1, ABHD18, CCDC144NL, CTRL, CHD9, ANKRD52, CYB561, ARF1, ATAD2B, CHRNB2, AKR1B15, CIZ1, ANAPC5, CENPO, DNM1L, ALG13, CD63,
DYSF, CDC73, LCOR, BCL2L2, ATN1, CDC42BPA, CPE, CPNE4, APLP2, ANKRD26, CCDC50, BTBD18, DNAJC9, EBF2, ACVR1, DENND5B, BPIFB1, E2F1, CPSF2, CNTNAP2, COX20, DHRS7, CBX6, C20orf203, ABCC5,
ANXA2R, AJM1, AK5, CCDC83, C9orf50, CNTFR, CC2D1B, C10orf88, CCDC124, COL12A1, CNNM3, EBF4, BMP4, AMIGO2, CHD1, CD6, AKT1, CFDP1, AGBL2, TMEM266, CILP, AZIN2, ACSL3, ANKFY1, CUEDC2,
BCL7C, ARMC10, DGKH, EPOP, DUSP22, CCDC97, CALCR, CCDC6, DDTL, DPY19L2P3, BCR, ACTR3B, CREBBP, BCL2L1, DPH2, BRF1, CCL13, ANKLE1, CCDC144A, CDC123, E2F3, DDAH2, ARPC3, C20orf96, DHRS4,
CECR3, BTBD6, DSTYK, DYRK3, CCDC122, AZGP1P1, ACIN1, BAX, CRTC2, E2F5, ARID3C, CT45A3, CALB1, CHST10, DNPH1, BTC, CHRNB4, ALKBH6, CDKN2B, CDH13, MAIP1, PRMT2IP, AVEN, CRYBG1, CRYBA1,
CACNA1H, B4GALT1, CFL1P1, BAK1, ARID4B, CAST, BLVRB, ACBD4, YWHAH-AS1, CNOT8, BTN2A3P, AP1S2, LIAT1, DESI1, CCNG2, CCL8, CHN2, APOB, BOD1, CEP120, ANKRD20A4P, B4GALT4, ACBD5, AMBP, CATSPER2P1,
ANKAR, CHD2, C1orf115, DNAJC11, AGFG1, CALR, DDX50, ATXN1L, BTBD10, CRBN, ACTL8, LINC03040, CYB5D1, ATP1A2, AHNAK, DMRT3, ADAMTS17, ADCK1, CFTR, CCDC150, CCDC184, C12orf42, CITED2, LINC02908, CENPV,
CYB5R1, CRCP, CPNE2, DUSP12, DDOST, APBB1, BRD4, BTN2A2, ARHGAP22, CGREF1, ATP6V1D, CYP51A1, ARHGAP20, DPY30, ATP7A, AARSD1, CPA1, BCL2L14, ARSA, ADAMTS1, CHPT1, CCNF, CSGALNACT2, ACTL9, CORT,
ADAMTS14, ABCB10, CEBPE, B4GALT6, CCDC42, CARHSP1, ARMH4, AP3M2, ATP11A, APBA1, DNAH7, ATP6V1G1, CLMB, CXCR4, ANXA7, ATP5MJ, BPTF, ANKRD19P, CTTNBP2, COL18A1, SVBP, ARHGAP10, DGKD, C1QA, BAMBI,
CCDC59, CIRBP-AS1, CRABP2, DNM1P46, BRAF, BLCAP, CDR2L, ADGRG3, DZIP3, APOBEC3B, CLGN, BEX5, CYP3A7, CARM1, ARHGEF18, AATF, ASNS, ANKRD63, BAG1, CDH4, C1QL4, CERCAM, ADGRB2, C5AR1, BABAM2,
CCDC47, CABP2, C2orf72, C1R, DKK1, C2orf69, ANKRD18DP, COMTD1, ABHD5, CCZ1, ACTA2, BTD, ARL8B, VMA22, BAZ1B, CTNNA2, CRADD, MUCL3, DYNC2H1, RBIS, DLEC1, CTTNBP2NL, IRX2-DT, CDIPT, CCNDBP1,
C1orf210, DNAH12, DDX47, CT45A5, CAPN7, CDAN1, ALDH3A2, CHST2, CD209, ARRB2, INTS6L, COL4A4, COL20A1, DCAF15, CLOCK, BRD3, CTNNA1, ARID5B, B4GALT7, BAZ2B, CA5B, CTSC, CD2AP, ADRA2C, DUSP23,
CEACAM8, ABLIM3, ATP2B2, EAF2, CT83, CELSR1, BRSK2, CTU1, ATP6V0CP3, ECD, C2orf66, NCBP3, CD151, CXCR3, DIAPH1, BGN, CFAP36, CEP57L1, NICOL1, DOCK8, C1QL3, BEST4, CPSF7, ADAM23, BNIP3L,
BMF, DDX1, CSTF2, CCT7, DEPTOR, AK4, CENPM, CGRRF1, ECI2, ALCAM, AP1B1P1, CDADC1, CYS1, CATIP, ABCE1, C22orf46P, ANOS1, DSE, ATRNL1, CLSTN3, ALKBH2, ATXN2, E2F2, AASDHPPT, CHAF1A,
COPS7A, ARID4A, CMTR1, ANTXR1, CCDC88B, DMKN, DBP, CLDN6, AHDC1, COX8A, EOLA2, C4orf46, ARHGEF3, AZI2, CHLSN, CST9, DYNC1I1, BIRC7, CASP9, CA13, ANKRD36B, BHLHE41, CYP39A1, DUSP4, ACOT4,
CTSO, AP3B1, CHGB, APOE, TMEM268, BYSL, COL1A2, CHST12, DIO3, C11orf71, C10orf67, ABHD1, DEK, AEBP2, SGF29, ATL1, CMIP, CASP3, CHAC2, ADCK5, ARHGAP17, AJUBA, ATP5F1D, AAMP, C19orf12,
CLDN9, CCDC107, CDRT15P3, CHMP6, ARL4A, ARL6, CD274, DISC1, C1orf35, CAMK2B, CCDC144BP, COX7A2L, AXIN2, ALPL, CCSAP, ATXN7L3B, BIK, CCDC87, DUS2, TEX55, ADCY6, CFAP210, CENATAC, CRISPLD1, AGTRAP,
ASCC3, C1QC, ATOH7, AARS2, CFAP77, C19orf81, ATP6V0A4, FMC1, CMKLR1, CHD7, ADM, EAF1, LINC02913, CNKSR3, C11orf16, CTNND2, AQP3, CRH, CTDP1, CHST13, CATSPER2, COL16A1, CYP26C1, C9orf163, ASCL1,
BICDL2, ABHD10, AKR1C4, CNP, ABCA17P, ACSL1, DAGLA, CIITA, CYP4V2, DNASE1L2, CYB5R4, CBR4, ALAD, ABHD17C, B3GNT2, ANXA2P2, DRAXIN, CHST8, DNAJC16, MISO1, ANXA2, COPG2, NAXD, AP1S3, CDYL2,
CLUHP3, ATXN7L3, ATP5F1B, CRELD1, DRD3, CCNI2, AGAP2, CNR1, C1QBP, AKAP1, ADGRL1, APBA3, ATXN7L2, AGO1, ADGRF3, ANGPT1, CNNM4, APC, MIR1915HG, LINC02875, AMER1, COL6A4P1, AREG, VPS50, ARHGAP5,
ATP6V1C1, ATP6AP1, COQ6, AMDHD2, DTD1, CMTM4, DIP2B, AQP6, DLEU1, CSTB, CDC27, CD22, C9orf40, CPEB1, CCDC142, ABCC3, COL5A1, AP3M1, ASCL2, ADAM32, CATSPERD, AKAP9, DEF8, DDIAS, AGMAT,
DAAM2, CIT, DTNA, CNOT3, CD14, DDX51, ATP5MC3, CCNB1, POPDC1, BAD, CCND1, ARL2, DEFB121, ATCAY, CCDC180, CASD1, CNPY1, ASF1A, ANKMY1, DENR, CDK11A, BLOC1S5, ARHGEF38, BZW1, CRIP1,
ALDH6A1, CFAP410, BCL11B, CHD3, AMACR, ARF3, LINC02716, BICD2, CACYBP, DCUN1D4, CLDN2, ANKRD44, AMOTL1, B4GALNT1, CD27, QTGAL, DNAAF1, CYTH1, BNIP3, CAGE1, ECE2, BANF1, CBLC, CFAP299, CHCHD5,
DEFB123, BIRC6, DSTN, ACP1, DCAF16, DCTPP1, BRWD3, POLR1G, CLTB, UTP25, ATP1A1, ECEL1, APOL5, CORO2B, CIRBP, DKK2, ATG13, BNIP2, CBX7, DKKL1, C19orf73, MEIOC, TMEM121B, CYFIP2, EARS2,
CALCOCO2, CFP, CREG1, CCR1, AHRR, ADGRG2, C8orf34, CSH2, DYNLL1, UQCC4, ACOX1, CYP46A1, CUL9, ARFRP1, CRNDE, CCDC39, APRT, ANKRD11, DRAM1, CRACR2A, CHD4, DBNDD2, CYC1, BTBD17, KICS2,
WHRN, BHMT, CLMN, CD81, CREB3, ABTB3, APBB1IP, CEP126, DEPDC1, DLL1, ATIC, ALDH7A1, CHCHD10, DPP3, CEP152, DENND5A, DCLK3, ARRB1, ARL5B, ABCC8, CNPY2, DDAH1, CABP7, CASP8, BMPR2,
CXXC4, CCT4, YJU2, BEND3, APOM, DYM, ADORA2A-AS1, C11orf52, AFMID, COL6A2, ART1, ADAMTS19, EDEM1, ABCA11P, AIG1, DSCAM-AS1, ATP1B3, CLIP1, DDX18, C6orf89, C3orf18, BLOC1S3, ANKRD31, MACIR, CCZ1B,
ADAM22, DNAH11, ANKRD20A5P, DMTN, CPAP, ASNSD1, CASK, CRK, CMAHP, CDPF1, CDV3, AGER, CARD9, ANAPC11, CPLANE1, AKR1A1, CCNL1, APCDD1, CMTR2, AP5S1, CCP110, DTWD1, DOCK5, BOC, CDH22,
B3GALT4, DEDD2, AMPH, KCNJ5-AS1, AUH, CASP2, APOL2, CYREN, DHRS7B, DMXL2, BCCIP, ARHGAP19-SLIT1, CXorf38, CIC, DCAF10
